Gene list: Oral cancer
Species: Homo sapiens
Database: Enrichr library Rare Diseases AutoRIF ARCHS4 Predictions
Set type: genes associated with a disease
Resource: https://amp.pharm.mssm.edu/geneshot/

Genes (200):
ABCC1, ABCD1, ACSL1, ADAR, ADORA2A, AMPD3, ANAPC2, AP5B1, AP5Z1, APH1A, ARAP1, ARHGAP31, ARHGEF11, ARHGEF2, ATXN2L, ATXN7L3, B4GALT5, BCL3, CCR5, CD40, CD68, CEBPB, CH507-9B2.1, CHMP4B, CHPF2,
CHST11, CLCN7, CMTR1, CSK, CTSB, CTSZ, CYTH1, DCAF15, DENND4B, DENND5A, DHX58, DNM2, DOCK2, DOT1L, EHBP1L1, EHD1, ELF4, ELL, EMILIN2, EML3, FBRS, FCGRT, FLII, FOSL2, FURIN,
GAA, GAK, GATAD2A, GBP2, GNAI2, GPR84, GRAMD1A, GRINA, GRK2, GRN, HCK, HELZ2, HTT, ICAM1, IER3, IFNGR2, IGF2R, IL10RA, IL1RN, IRF5, ISY1-RAB43, KDM2A, KDM5C, KHNYN, KLF13,
KLF16, LAMP1, LAPTM5, LGALS9, LILRB2, LILRB4, LITAF, LYN, MAFG, MAN2B1, MAPKAPK2, MCL1, METRNL, MGAT1, MMP19, MOB3C, MOGS, MSC, MSN, MYH9, MYO1G, MYO9B, N4BP1, NCF2, NFKB1,
NFKB2, NFKBIE, NINJ1, NOD2, NOP9, NUCB1, OGFR, PACSIN2, PARP10, PFKFB3, PHRF1, PI4K2B, PIK3AP1, PIK3R5, PILRA, PIM3, PLAUR, PLEKHM2, PLEKHO1, PLEKHO2, PML, PNPLA6, PPIF, PPP1R18, PPP1R9B,
PPP6R1, PRKCD, PSAP, PTPN1, RAB35, RAB5C, RAB7B, RAPGEF1, RELB, RELT, REXO1, RIPK1, RNF19B, SBNO2, SDF4, SEPTIN9, SH3BP1, SIGLEC1, SIGLEC9, SIRPA, SLAMF7, SLC15A3, SLC2A6, SLC43A2, SMCR8,
SOCS3, SOD2, SPHK1, SQOR, SRC, STAB1, STAT5A, STAT6, STK40, STX11, SUPT6H, SZRD1, TAOK2, TAP1, TATDN2, TBC1D2B, TCIRG1, TEP1, TFE3, TGFB1, TICAM1, TLN1, TLR2, TMEM127, TMEM259,
TNFAIP2, TNFRSF14, TNFRSF1B, TNIP1, TOM1, TRAF1, TRAPPC10, TRIM25, TRIP10, TYK2, TYMP, U2AF2, UNC93B1, UPF1, USF2, USP12, VASP, WDR1, WDR81, XAB2, ZC3H12A, ZDHHC5, ZNF710, ZNF865, ZNFX1
